Structure: hyoid neural crest
Species: Danio rerio
Database: Alliance of Genome Resources curated wild-type expression
Description: Cranial neural crest that migrates into the hyoid arch.
Identifier: ZFA:0007065
Parent terms: is a cranial neural crest; part of neural crest hindbrain
Aspect: zebrafish anatomy

Genes expressed here (4):
- crestin (crestin): (Segmentation:14-19 somites, RNA in situ) PMID:12538519
- dlx2a (distal-less homeobox 2a): (Segmentation:14-19 somites, RNA in situ) PMID:12538519
- hoxa2b (homeobox A2b): (Segmentation:20-25 somites, RNA in situ) PMID:9425135
- hoxb2a (homeobox B2a): (Segmentation:20-25 somites, RNA in situ) PMID:9425135
